Factor: GATA1 (GATA binding protein 1) (part 6 of 7)
Species: Homo sapiens
Database: GTRD 20.06
Method: at least one ChIP-seq meta-cluster of the factor in the promoter, -1000 to +100 bp from the transcription start site

Bound genes, continued:
CYCS ENSG00000271900 MRPL44 MYCBP2-AS1 ENSG00000254453 ENSG00000259273 ELP3 AL110503.1 TRIM16L CBFB AQR KLK2 ENSG00000278400 PDE1B ENSG00000233971 PLCG1 SYCP2L ENSG00000278962 C8orf82 ENSG00000250910 PDXP-DT SLC7A11 AC011481.1 FNDC1-IT1 GRHL3
MIR302A PLAT IL5RA ARL14EP AC022613.2 ENSG00000231294 ARPP19 CCND2-AS1 CAMKMT DMAC2L DACT3-AS1 MEF2C-AS1 SWSAP1 CYB5R1 BICC1 ENSG00000229273 IPO11 ENSG00000274259 CTNS OXLD1 TMED10 GNE EFCAB12 TPRKB NPW
LINC02987 PLEKHM3 RPA2 ENSG00000271361 CPB2 SYT17 UBC PPID RNU7-20P HEMK2 TMEM233 ARID4A AK7 DPH1 ZNF236-DT RSRC2 SP2 NECAB2 LINC02181 OSTF1 HMGB3P22 HIGD1AP13 RNU6-1331P NOA1 NSD3
MZF1 GBP3 CYLD-AS2 H3C11 VAX2 NDUFS6 GLRX5 ENSG00000279340 MICU3 ARMC10 ZFYVE9 ALG14 ENSG00000244065 LINC02860 EIF4E PGK1 DNAAF19 ENSG00000242816 SEM1 SNORD1B DRG1 FASLG PHF10 OLR1 P2RX4
RPL7P35 LINC02632 ENSG00000259115 ENSG00000272057 DAPK3 COX6A1P7 XYLT2 TERT OR2H2 TXNL4B PIGZ DDX60L SOX2-OT ENSG00000249240 SKOR1-AS1 RPL18 AC005696.1 AC015967.1 PSMA2 SGCE AP001107.2 PXN-AS1 CYB5B ENSG00000275134 RCN1
AC254629.1 STARD3 INTS11 RNF215 PCNX3 RPL30 LNCMB1 ENTPD4 AL360268.1 GLRB SPTBN1 ACY1 RAB40B TBKBP1 ENSG00000240050 AC010761.2 NDC1 DENND5A A1CF DCPH1 SH2D2A GALNT10 ACADS TRAPPC3L MIX23
NR0B2 STARD3NL MAP3K14 SMG5 ENSG00000262633 AL161785.3 AC110751.1 EPM2A HAGHL CHODL AKIRIN2 ENSG00000279824 LINC00628 RSPH3 MCM10 RAPGEFL1 USP14 LOC124900192 TNFRSF8 ENSG00000260742 AC073957.1 AC090844.2 LOC105373346 USP39 RNY1
AC069185.1 BKGD AL445423.1 ENSG00000262898 RLIG1 SNORA10 ENSG00000224322 USP1 NUP98 ELP6 PSMD10 AL133320.2 RPS14P6 SUMO2P12 CARMIL1 ENSG00000259059 MFAP3 ARRDC3-AS1 ARF6 AQP10 PAIP2B AL136181.1 ZNF354B SLC25A35 FBXO3
SNORA44 CRYAB LINC00885 CHN2 RPS15AP14 C9 IL4 ZNF711 ZSWIM9 GPR162 ACRBP MYL11 RIOK2 C1RL YWHAZ HNRNPK SNX18 ATAD3A BEAN1 MIR4708 ENSG00000229539 TYW1 ENSG00000225455 PDE7A ID3
DDIT3 ING5 MIR659 GPATCH11 ZNF146 IL4R DPPA2P1 ENSG00000257865 FAM204A MAMLD1 FZD4-DT ZNF250 STYK1 MYO10 KANSL2 ENSG00000248334 TAP1 NDUFS5 AL445248.1 KLRC1 CORO1C ENSG00000280890 WSB2 AC092119.2 AC123912.2
AC125603.4 N4BP2 NEDD8-MDP1 SAMD10 ITGB7 ENSG00000279659 HOMER1 RN7SKP299 ENSG00000180385 LNX2 ENSG00000235549 CCDC6 TMIGD3 ONECUT2 TAB3 NCAPD2 ZDHHC13 MZT1 ENSG00000224066 CCDC88C FUBP1 RNF157-AS1 HSPE1 AKNAD1 ENSG00000243584
NUDT17 AP003472.2 AC140725.1 RBMXL1 SDHC TMEM39A LASP1 SCAMP1 CTPS1 NAP1L4 LOC124901990 COX11 MIR6077 SLC39A11 TRIM13 FAM239A ZSCAN22 ENSG00000256913 LOC124900184 ZNHIT6 DHX40 SLAIN1 TIMM8B CACNA1G SAMD14
RNU6-889P HIST1H3C HSPBP1 STX1B KNSTRN AC099520.2 LOC100420423 SFXN3 ENSG00000230427 DHDDS LINC02043 SNORD90 SIX4 MIR3142 ANKRD13C-DT SH2B3 CDHR2 MYL12-AS1 PHF14 CRACD TRAK1 ENSG00000240097 RABAC1 MOB3A ENSG00000279108
INTU SEC62 CPXM1 ENSG00000244039 PRR13 HBS1L DDX11L2 POLI COMMD2 LINC02800 ENSG00000230910 SFRP5 TTLL11 H2BC6 FAM222A SRD5A3 TYMS ATP13A3 ADAMTS15 AC245014.1 FMO4 RNU6-223P KIF23 PELI2 UPF1
BCKDHA RPL22P19 AC095059.1 LBX2 LOC101927040 TMPRSS7 AC079610.1 MIF4GD TMED7 PYROXD2 ZPR1 VPS4B SNAI1 GAPVD1 RN7SKP49 LOC124906142 MAML1 LOC105376892 AC005786.2 ENSG00000227610 RAD21 ZMAT3 ENSG00000256646 AC022537.1 ENSG00000236957
SPIDR TUBGCP5 DBR1 PHF24 ENSG00000269303 CHST7 NSUN2 ENSG00000259010 AL096814.1 SYNJ1 FZD4 SELENOO ZCCHC9 FABP5 ENSG00000228411 ENSG00000269590 S100PBP ENSG00000226024 ENSG00000283549 KBTBD6-DT RAF1P1 ATXN7L3-AS1 ANPEP FKBP9P1 MSRB2
GOLGA1 ENSG00000253683 AC002480.1 TRAJ23 AGGF1P4 MAFB ACP6 SACK1H YOD1 HINT2 TMEM87A ZNF551 ARPC4 ENSG00000224086 PDE2A ENSG00000238231 LINC01732 ANKRD40 HDAC2 ASPH SLC39A13 LOC124904986 OR6A2 RING1 SLC10A7
EML2-AS1 METTL6 ENSG00000251680 ENSG00000270776 RTBDN AC100791.2 AFP C3orf38 WDR82 CYP2AC1P CEMP1 LMAN2L CCDC33 C20orf203 COQ4 PTPRD ENSG00000204110 KLF3 RDH11 ENSG00000255059 VPS37A PPT1 NAA40 CELSR3 ENSG00000258384
SERINC1 ARL4D ENSG00000258826 DOCK2 ITM2BP1 ZNF475 ENSG00000224614 MAPK7 KIFC2 DOCK8 METAP2 ENSG00000236540 MIR875 ZNF473 GGNBP2 RNU6-800P TTC27 IFT80 DAZAP1 SLC45A2 MRPL33 BCORL1 DSE CLIP4 ENSG00000268267
OTOP2 AL161785.2 ENSG00000228348 HOXB3 SCG5 STAP2 DUSP19 LOC124900271 AMER3 AC244021.2 TMEM35B ENSG00000224142 MIR3684 KIFC1 PDIA2 DTNB AL160313.1 FXN GOLPH3 ENSG00000250322 RLF LMBR1 MIR3591 LOC100421775 ZNF724
PRSS29P DYNLT2B MIR3686 NR1D1 TRAV12-2 PHB2 CDC42EP4 LOC101927608 AC009570.1 CSKMT ZFP42 DERL1 TMTC4 RNU6-1094P RN7SL2 MRPS22 CLHC1 CYP4F8 AL359081.1 LRTM2 FBXO2 AP002856.3 FNDC11 BCL7A AC005759.1
AC073508.3 RPL10 NAT14 SYP-AS1 RPS28 ENSG00000279901 NADSYN1 NOL9 NRXN2 TBC1D9B OXA1L ENSG00000280607 NRM ENSG00000270354 ENSG00000272192 PGAP2 ENSG00000251569 CRCP P3H3 RSRC1 ENSG00000269859 PAXIP1 F8 SNORA84 FABP5P5
ENSG00000229388 MTCO3P12 ANKRD35 GCFC2 GPATCH8 ABAT TGFBR3L KLF5 MVP MYL5 ENSG00000253981 SIRT3 DDX47 SIRAL2 SLC6A4 MTHFD1L LYL1 ENSG00000213170 TOMM6 TSPAN32 SUPT6H ENSG00000229595 AC127521.1 HAUS7 ENSG00000231770
PPP1R13L TP53INP2 ZNF511-PRAP1 NADK SLC25A12 SYT11 SULF2 ENSG00000267905 MRPS27 ENSG00000261666 IFNAR1 SRSF11 ENSG00000214380 KLK4 RNF182 NR6A1 IWS1 ENSG00000257135 ABCA10 SUSD1 ICE2 SRPRA RBM48 CC2D2A AC019254.1
TRMT10A ENSG00000255992 IL33R RPS10P2 ENSG00000270494 MED20 TGIF2-RAB5IF RPS2P20 VLDLR COPS6 TUBA4A C1orf216 ZNF776 ENSG00000258829 MTG2 COCH HIC1 RNU6-653P PXDC1 CTXN1 CHST2 ENSG00000137843 THAP2 ENSG00000271784 RNY3P11
ENSG00000257800 PRR7 CENPQ ADCK5 SPARCL1 AL359752.1 GPR35 TMEM68 RPS27A NDUFA6 ZNRF3 BCAS2 RNF187 PCBD2 ENSG00000279198 STK38L HTATIP2 FAM86B1 PSMD1 ZBTB45 RNF111 KPNB1-DT RNF11 GGCX MIR7-3
AP001172.2 CCDC34 ABCA9-AS1 CBFA2T3 POMGNT1 LMNB1-DT NUB1 NCALD CPB1 LYSMD4 ENSG00000256407 DNAI3 SYPL2 ASB9 LINC01963 ENSG00000255236 DCLRE1C AC013546.1 ENSG00000255198 SOS1 SLK CYP8B1 MZT2B ENSG00000279753 VAV3
VIM-AS1 AC091564.2 ENSG00000263212 SKA2 FTL ENSG00000279354 SELENON ISYNA1 MTCL2 MIR1284 PLD4 NAPB EFHB STXBP4 SNORD12 CCDC14 RNU6-45P ZNF621 ENSG00000197943 PLEKHA8 DNMT1 WASHC5 ARHGEF28 KCTD21-AS1 ENSG00000231546
CFDP1 RTL6 ENSG00000234500 MIR548O2 AC090607.5 ELL PBK RAD54B TINAGL1 HACL1 RPA3 NAPA DMGDH FBLN7 LOC100287290 ENSG00000228144 MIR3180-5 ENSG00000280003 MARK3 PPM1H TPST2 AL109945.1 LRIG1 LINC00540 B3GNT4
KIFAP3 MAPK8IP3 STPG2 MMAB AL157400.5 MRPS17 AL583722.2 ENSG00000255232 PREPL AL020997.2 DDX10 AC096536.2 EMC10 TMEM161B SPMAP2L NRG2 MAP3K2-DT ACBD5 TERF1 AC079305.1 DCTN6 PEX5 ENSG00000274748 ENSG00000214027 GNG5
CPT1A AC011445.1 DICER1-AS1 SCARB2 WRAP73 EEF1A1P24 NKTR ENSG00000249333 PLIN5 ENSG00000262471 SNORD13P1 PKIG DDX3Y PARD6B ENSG00000176700 ZNF32 FLJ46284 ENSG00000181355 LRRC10B YBX3 AC067751.1 FIGNL2-DT HCLS1 RPL7P19 ENSG00000229046
SLC35A3 LRRC28 ANK1 HELQ RBM11 CSTA TECPR2 CPEB1 PLOD1 RAET1E ZFPM2 SS18 ENSG00000264668 TRAPPC5 FLYWCH1 PLIN3 TRAF6 ERAP1 HLX-AS1 POLD1 ENSG00000251518 CFAP20DC-AS1 DDHD1 BTNL8 FER1L6-AS2
ENSG00000234767 NUP37 AL117336.1 ATP6V0A2 ATP6V1B2 RNU1-1 CHGB AC008083.3 LOC124902453 AC012358.3 GRAMD4 COX6B1 UBXN7 ARG2 LINC02266 ASRGL1 ATP11B AL110292.1 AP001062.2 AL132857.1 STT3A-AS1 CENPE ENSG00000185168 OR2W1-AS1 CEMIP
RAB11FIP4 SNAPC4 U2SURP PKIA YBEY CTSZ NMBR OSBPL1A MOB3B ENOPH1 KRTCAP3 TPGS2 ENSG00000272869 AP005264.4 AC015911.2 THAP1 OR51B5 DUSP18 COPS2 KIF21B USP35 ZFP36L2 FBXO21 PITPNA ORC5
LOC124906377 LINC02056 PATL2 ENSG00000260678 ZBTB21 RNF10 PRR9 DDX19A TUBAL3 PHYKPL BBOF1 AL356055.1 TMEFF1 NDUFV1 AC074327.1 ZNF678 PLSCR4 ENSG00000263307 RPS18P3 ZNF672 BAHD1 ENSG00000229629 PCOLCE NPHP1 LINC03146
WDFY3-AS2 HEATR1 PRXL2A GNAL GMNC AL022313.2 ENSG00000275106 AHSP COQ6 FBRS PSPC1P2 GDE1 BFSP2-AS1 ENSG00000279320 SOX5 SYCE2 FBN3 CRIPTO ENSG00000230185 ENSG00000240524 CNTN3 THEM6 ENSG00000223635 EOLA2-DT ARHGAP17
ENSG00000243635 HOXB-AS1 ENSG00000248227 RPL41 ZNFX1 ALKBH3-AS1 XPO5 COPS8-DT SUV39H1 MRC2 LINC01134 ANKIB1 C1orf115 ENSG00000267140 RPS19BP1 GSTP1 NUDT9 MIR4797 AKAP11 RPL27P1 RPL9P18 CENPX ENSG00000280422 MMD ZNF169
ANKRD42 MIR4733 AC013565.3 SMPD3 ENSG00000144455 ENSG00000228917 LOC100507250 EPB41 PRORSD1P UCK2 AC024475.1 IHH SLC43A1 CPQ RAD51AP2 FLJ40288 SRFBP1 ABCG5 ENSG00000204529 ENSG00000235214 THPO AC010333.3 C19orf47 AC093591.2 ZCCHC10P1
AC090971.5 ENSG00000225914 TFPT CSPG4 MKLN1-AS SARAF DENND2B AMER2 BAX UBE2T ENSG00000265453 RNU7-55P H4C5 HNRNPDL AL606970.1 DNAJB11 MIR4530 AC013726.1 ZFHX3-AS1 AL031848.2 CD83 PTTG1P2 FAM43A PGP AC010205.1
ZWILCH OR2B11 PRPF8 KRTCAP2 SLC2A1 AC068675.1 MGST1 ENSG00000242267 TMEM97 PICK1 KLHL24 GPR137B ZNF10 ENSG00000230764 IGBP1 PBXIP1 INTS3 KLHL29 LINC02028 ENSG00000178457 TESMIN LIFR-AS1 PELP1-DT PSMB6 USP37
SNX10-AS1 ENSG00000257070 AL121761.1 TNFRSF9 RNU6-327P CCAR2 ENPP4 ENSG00000280233 ENSG00000258469 FAM133B AC245140.2 FLG-AS1 ZNF814 SALL2 AC008915.1 SHB SLC25A25 MAP4K4 ENSG00000226477 AC137590.2 UBR1 HACD3 ENSG00000258539 RGS16 CDK8
RN7SL832P RN7SKP256 AC104445.1 LSM1 APPL1 PTPRS TRAF3IP2-AS1 MPI DHCR7-DT LINC00355 NPL UBL7-DT GINS4 ENSG00000270313 MIR4718 RAPGEF5 ZNF84 CFLAR DCTN5 AGK-DT EMSY-DT 7SK MTMR4 INTS7 ENSG00000254680
ATP9B FAM178B EXOSC8 ABHD17B LOC390332 RAP2C-AS1 UPRT ZBTB7B ZSCAN29 AC116351.2 RSL1D1 LINC01133 FOXJ1 NDUFB9 CAMSAP2 DHRS1 BFSP1 AC006065.4 ENSG00000174680 HMGN3-AS1 ABCB6 DNAJC14 UTP15 PEDS1-UBE2V1 DIDO1
SPATA4 PLEKHO2 AL049780.2 XPO6 RNF19A DEK RNA5SP61 ENSG00000213904 MIR7976 AC026691.1 NCOR1 ERCC6 AC079313.2 ASH1L-AS1 CORO1B AGBL1-AS1 MIR3928 ENSG00000259641 PPP1R12B SPRY3 TRDJ4 TAF6 ABCB10 MED26 ENSG00000232260
MAPK15 C1orf53 AF127936.1 IZUMO1 FNBP4 LOC105373876 PTPRO TM4SF19-AS1 ATP1B2 DONSON FLNA GOLGA7B MPP3 ENSG00000188460 GLUD1 XK SURF1 PSD WHRN MAGI2-AS3 TCF7L1 ENSG00000257648 PTGS1 MSMO1 ZBTB18
SMIM2-AS1 LNCATV RPL17P15 ENSG00000279703 ENSG00000214900 STK4 CYP17A1 VEPH1 IL6 ARHGEF15 COMMD9 ENSG00000278895 ENSG00000257921 ALDH5A1 ENSG00000275348 FCRL4P1 ENSG00000255835 AP001527.1 GADD45GIP1 AL670729.2 SLC2A3 NOC4L PARP11 PPP6R3 VDAC1P13
JARID2 MIR7852 ADH5 AP001025.1 WWC3 KLF6 POLR2B ADGRE3 SELENBP1 TMTC1 RNA5SP217 RNU6-1128P ENSG00000253794 RAB2B SRP19 TMEM272 ANK3 RN7SKP250 ENSG00000281769 CYP2J2 LINC02652 DAP AC137630.3 AL023881.1 TMCO2
REST KMT2A BRAP MYO7A MAP9 USF3 ENSG00000272693 PPCDC SLC52A2 POGLUT3 JPX MOAP1 AC008403.3 MYO5C REEP4 RMND5A BUB3 FARP1 MIR4794 ENSG00000237352 AC134682.1 SPRED3 ENSG00000214321 CYP51A1-AS1 H3C4
ENSG00000259196 MFF-DT RNF103-CHMP3 CEBPB PATZ1 MIR3137 GCHFR AL160408.3 AC100793.4 AC009320.1 AMZ2P1 UPP1 CNOT4 PAX8 LINS1 CLIC2 TMEM70 RHOBTB3 NUDC HDDC2 FAAP20 TMEM108 SENP7 LETM1 ENSG00000265008
CPT1C FAM222B ACP1 ATP1A3 SMIM1 E2F1 MIR548AX PRR12 RNU6-103P LINC02014 CAPN9 ZBTB11-AS1 AC140481.2 PTPRC-AS1 ANKS1A SDCCAG8 NMRK2 CRYBB2P1 RPRML OSBPL9 GDPD3 CDH23 LINC00933 ENSG00000213561 ENSG00000269107
KLF8 MIR4796 RC3H2 ADPRS C1GALT1C1L ZNF595 AC073314.1 PMAIP1 HNRNPKP2 IGKV6D-41 GABRE LINC01198 OLFM2 H2BC18 EHD1 PPP2CB LMBRD2 RDM1P5 Z99758.1 YJU2 ZNF226 ENSG00000268364 ENSG00000267360 NR2E1 SRGN
CARF CHKB-DT FADS6 PPME1 MTF2 ENSG00000227438 PITPNB SKIC2 AC006994.2 METTL15 SOCS3 PDS5B ENSG00000228481 FGFR3P6 PSME2P1 EN2 ENSG00000279363 TBR1 MCC RPL7P25 ZNF514 AC124067.4 ACTL8 COPS4 ETV6
ATP5F1A UBAC2 GPAT3 RUFY4 MIR129-2 PFAS MT1M RMDN3 ATP6V1G1P4 MIR181D MSTO1 CCDC137 ENSG00000260007 RN7SL736P ATXN2-AS PIH1D1 AL031665.2 AL450267.1 KAT2A CCDC150 CDH13-AS2 IGLV1-36 ENSG00000223869 YARS2 ATF4
ENSG00000225407 TAT-AS1 ENSG00000237148 CUEDC1 CEP76 GRK3-AS1 RBBP9 TUT4 ENSG00000257643 ENSG00000280340 ATP6V1FP1 RAC1 FXYD7 LRRC8A FBXO22 LINC01267 RNU2-2 ENSG00000278275 CTSO RPL37A-DT KIF5C ENSG00000234721 AC069148.1 SRI ENSG00000224505
GCC2-AS1 H1-3 ASMER1 LY6K PSMB9 HPN DUSP9 ELSPBP1 S1PR1 CAST SUGT1P1 ENSG00000233871 ABCG4 TICAM2 AURKA ATP7A TANGO2 GPRC5A ACTG1 BTN3A1 PEX11A PSTPIP2 TEPSIN PPP1R14B-AS1 SVIL
AL122035.2 H2AC21 RNU6-652P LOC101929657 COL14A1 AL033528.2 ACAD11 HBM DPH6 ATP6V1C1 SLF2 SYNPO2L RNU6-810P SLC2A6 SEMA3F-AS1 ENSG00000258529 YIPF7 RIDA CCT4 A2M CSTF1 LINC01852 LINC00454 ATP6V1G3 DBNL
RPS6KA1 CEP135 SLC35H1 TRIM5 GTPBP8 PABPC5-AS1 ENSG00000264057 HCK BIRC6 DNAAF10 IBA57-DT CBLN1 UNC13A RPS17P6 WDR13 ENSG00000230237 PRDM2 ADAMTS10 FMO5 HPCAL1 AC016999.1 ENSG00000243243 BAZ1A ENSG00000216775 ZMAT2
HEXB IDH2 KCNK2 AP002802.1 NR1I3 MAP2K4 MIR210 GPC5 ENSG00000243024 STOM AP000777.1 ENSG00000280571 RAB39B ENSG00000228289 ENSG00000257303 SLCO2B1 EMC9 CMTR1 ERICH1 C11orf58 LINC01635 CYP4F2 ORAI2 TPRA1 LOC105379327
DLC1 AC004522.3 ENSG00000233691 RPN2 RNU6-1093P HEATR5A-DT CCNI HSPBAP1 C1orf159 AC087521.3 FANCB ENSG00000283064 MTFR1L ENSG00000225387 NCOA5 GABRR2 TBL3 JMY MPND DHRS13 AP003168.2 AC005381.1 SNHG31 RFPL4B ENSG00000183308
SNORA31 MARVELD2 CEP83-DT PDXDC1 TRMT44 ENSG00000279430 LINC00668 ENSG00000111671 ARG1 GOLGA7B-DT ENSG00000281808 CARM1 TRIM6 ZNF610 ENSG00000277967 CPNE8 TRIM38 SDC2 FAM66B SNORD46 FBL ENSG00000206120 BET1L AL135924.2 EXOC1
AL732292.2 TRPM6 CNBP JMJD1C TRPV6 CMTM3 TLN1 RPS25 HOXB7 TGFB1I1 POLR3H TOMM22 ENSG00000232022 LMLN ACVRL1 ORC1 NEURL1B AC026401.2 ABCC10 UBXN2B LGALS12 ENSG00000279093 PLIN1 IL1R1 ALCAM
NPC1 NICN1 SPCS2 ENSG00000233246 PDZD8 PRPSAP1 ZNF148 SVBP GON4L MYPOP ENSG00000226790 P2RX7 SOCS3-DT ENSG00000272741 GBX1 RNU6-1029P ENSG00000249927 H2BC2P ECT2 CD164 MSLNL ECHDC1 SUPV3L1 AMOTL2 AC104779.1
GXYLT2 SSR4P1 KAZN PKIB ENSG00000283557 BCL2A1 ENSG00000105793 RAPH1 SDSL FECH ADAM32 PDCD2L FCHSD2 SLC60A2 ARHGEF19 AC005828.4 ENSG00000186448 MIR378G LRRC46 TECPR1 DPY19L3 AC051619.4 AC004908.2 GABARAP ENSG00000280167
LOC124906348 RIN1 CARNMT1 SDHAF4 FBXW8 FARSA ITGAE OBI1 HDAC11 NANOS1 UBA2 RNU2-52P PHKA2 ACOT12 RNU4ATAC CD164L2 NLE1 TMEM69 LINC01227 KLC4 SLC16A5 GPR34 CMTM5 SNORD28 AC114956.1
PPT2 AC034195.1 ENSG00000254275 UBXN11 OBSCN SNTB2 NEUROG2 SMIM33 DDX11-AS1 ENSG00000275630 AC008799.2 LRSAM1 MAPKBP1 ASXL1 RN7SKP297 ACTR1B KRT18P57 PIWIL2 CDV3 SKIC8 FGF2 CRTAM CFAP46 LOC124901582 PTPRU
ATM SLC9A6 COX7B2 DEPP1 ST6GALNAC1 RPL5P24 KRT8P12 RNU6-309P ENSG00000237753 SIPA1L1 TTC1 PCF11 HOXB-AS3 EXOC6B COX6CP14 STARD7 MESD NAPSA ENSG00000279610 AC099524.1 ZNF160 FGD4 OSBPL10 ATP6V1F RPS6KC1
ENSG00000236571 SMARCA4 LSM2 CHCHD6 PREX2 RBM15B SPIRE2 CCDC15 ATP8A1 VAMP2 ADRA2B RARS1 AL121929.1 SMARCC2 ENSG00000267507 DYNC1LI2-DT ZNF394 CEACAM21 CCDC141 MIR625 LINC01819 RAD51B RPL7AP78 AXIN2 H3C9P
RNU5A-8P ENSG00000269032 COPG1 AC022182.1 MINPP1 NINJ1 TIPE1 LY6E MED7 SLC39A6 PDE9A PRKD3-DT LOC107986163 AL592494.2 RMI2 SORBS1 MIR5687 CLK3 GNB3 SPATA2 ENSG00000275294 RPS6 DDX49 AC074029.3 ATXN7L3
SDHAF2 ENSG00000254507 CEP57L1 GPHRB AADAT KCNJ10 RNVU1-14 PNMA2 CUTALP MYH13 LOC101930041 CLEC4C MRPL10 MIR4536-1 SLCO4A1 SLC29A2 FOXC1 ENSG00000257852 IQCK GNPDA1 FGD6 ALG3 AC013401.1 COMMD10 ENSG00000273341
NAE1 MUS81 BNIP2 ENSG00000249406 LMAN2 SNAPC2 HERC6 RNU7-70P GLI4 SYT7 ENSG00000280010 DDX28 PRKAG2-AS2 ENSG00000280020 WNT10B DNAH5 ENSG00000227175 CACNA1A ENSG00000246323 C16orf46 RRP1B PHF3 ENSG00000256566 MAP4K2 RNA5SP150
ENSG00000257384 RN7SKP145 C19orf18 LOC105376805 CANT1 AC068888.2 ANAPC15 MATCAP2 SPINT1 RPL22L1 ENSG00000280852 RPLP2 GFPT1 RPL26P5 ENSG00000224418 AL161421.1 VRTN RPL3 NDUFA8P1 ZXDA PCAT5 ZMIZ2 TAF1C USB1 NFKBIL1
CYP39A1 PDGFD DDX24 GABRP ENSG00000270024 XRCC2 ICMT EPS15L1 ENSG00000228283 AC114316.1 JADE2 ACAT2 AC130343.2 RWDD3 TAL1 EEF1E1 EEPD1 MIR4664 LOC100420385 ENSG00000279454 RRP7BP SLC27A5 FAM110A MAD2L2 SYNPO
RNF114 TBCB PACSIN2 DAPK1 DCAF15 CAPRIN1 ENSG00000256594 WDR36 KCNJ8 DNAJB14 SERPINH1 DAXX SNORD104 VOPP1 KIF26B RBM27 AL356756.1 TPI1 PCSK9 SERPINF1 RN7SL38P CAPN8 ST8SIA5-DT SLIRP SLC25A23
LRP1 AKR7A3 RN7SL174P OSCAR CAV2 PDAP1 TRMT61A AIF1 NCOR2 BUB1 AL109811.4 GATA2 OTUB2 MYO1E TAF3 MIP ATF6B BOK LOC101928965 ENSG00000225173 RBM45 IKZF4 ABT1 LSM3 MOSPD3
CACNB4 AP2S1 HSPA6 ENSG00000196605 ZBBX ARL2 ENSG00000276055 ARFGAP2 RPL21P102 AC110285.6 ENSG00000260285 RIPK1 KCNJ14 APOBEC4 ENSG00000278966 LRIG2 LYSET ENSG00000228506 PI4KB PYGB ZFY RFC1 STMP1 TCP1 UACA
LINC02846 NDUFB9P3 RPL21P25 FOLH1 TM2D1 ASPM MRPL30 PIK3CD RPRD2 ENSG00000203804 PHACTR4 MED15 SIGMAR1 RNPC3-DT XTBD1 RNU6-611P ERGIC1 PDXDC2P-NPIPB14P ANXA2R-AS1 ARHGAP15 ENSG00000272772 KCTD13 RPL23AP94 MED17 ENSG00000248515
LINC01825 ITFG1 MGAT5 RFTN1 DNM1L LINC01470 MSANTD4 ZNF433 TOP6BL NDUFC1 ALDOC STARD6 SNAP29 TPRG1L CENPBD1P CCDC39-AS1 AC092634.4 RHCG U2AF1 ENSG00000249262 SMIM10L1 PRR5-ARHGAP8 POLD3 FUNDC2 TREML2
ENSG00000241464 DHRS3 CHST11 CCDC38 ENSG00000227118 ENSG00000280414 ENSG00000229862 LOC124907725 EEF1B2 MRPS15 ZBTB35 SLC2A1-DT LINC02772 TMED9 AC012557.2 SFMBT2 LINC03021 CASP8AP2 AP000426.1 SIAH1 BPTF ENSG00000267191 VTA1 WDR7-OT1 PEX7
TMUB1 RPS3A SPRTN FAM120AOS PANK4 ANKRD12 SMTN DDX10P1 ENSG00000267604 GLUL ENSG00000279840 SYDE2 AC078802.1 ENSG00000257065 SLF1 ENSG00000227028 KIRREL2 FAM114A2 IL1RN IDE AC079834.2 AC118658.1 VCF1 DEPDC1-AS1 WWC2-AS2
TRAV8-1 ARPC2 FOLR3 CSGALNACT2-DT ENSG00000231569 AC109464.2 AC020612.3 MAPK8IP1 ENSG00000256310 PRADC1 CCDC88C-DT TRAJ7 LINC00570 CCDC106 ENSG00000279689 MKNK1-AS1 KIAA1217 EMSY MAGEF1 AC022509.4 PIGY PARAIL PDE11A S100A14 RNU4ATAC4P
LRRC4B ENSG00000279764 ENSG00000200895 ZMYM3 ENSG00000240429 ENSG00000234636 RPS17P12 REXO2 HPS4 ALG1L1P XRRA1 BAZ2B-AS1 APOBEC3D VPS37B ENSG00000254708 AC076968.1 LOC124901525 HNRNPLL MIR378D2HG COA6-AS1 CHMP1A LOC124906380 PKNOX2 LINC01176 OXSR1
ZNF407 NOXA1 EIF2B1 VTN BLOC1S1 SNHG12 ZSWIM4 ENSG00000226965 FRAS1 GPKOW PNPO ENSG00000230415 GGA3 AL392046.1 AL603832.1 ENSG00000279617 ARHGAP44 AL358613.2 ENSG00000255139 DDX46 AC010273.3 PUS7L LOC124901449 CHMP3-AS1 RNU6ATAC19P
ACACA ATP2B1 RNU5E-1 RNA5SP321 TM9SF3 LINC03065 SSU72-AS1 WAC MIR4497 TLE4 RPL6P7 RN7SL431P PRKDC MIR4439 ZNF562 MYOCOS PRDX5 AL049552.1 RNF141 RNA5SP109 GSDME PCED1A ENSG00000228589 CNTRL DUSP21
ORMDL2 ENSG00000258633 SLC35A4 ENSG00000176124 DNAJC9-AS1 MICU1 ENSG00000272933 TPM1 NUDT5 TAC3 VPS33B-DT TDRKH KHDRBS3 CYLD-AS1 AL645939.4 HMOX2 SNX16 SEPHS1P6 VPS50 AC105275.2 FIS1 AL157392.3 RPL24P7 FZD5 RNA5SP147
ENSG00000244720 SUCLG2-DT LINC00974 TATDN1 BPIFC RPSAP39 LHPP AC093627.3 RNU6-1188P ENSG00000272164 MAPK1 CD47 USP51 TDH-AS1 SPIN4 SLC7A1 ENSG00000178458 AL606760.2 EYA1 GLYATL1 GFY REEP2 GID4 HBEGF PUF60
GBX2-AS1 MYL6 RPL30P3 LGALS3BP ZBED11 LOC317727 ZNF473CR CXADR ENSG00000280149 SLC22A11 MRPS2 PPARA GRB14 TMEM43 LOXL2 MRPS7 RHD DIAPH1-AS1 SAFB INO80B SYNE2 TP73 AP001107.3 AL121672.1 SLC19A1
HNRNPF NOTCH2 INTS2 RNU6-316P PGBD5 CD19 MTHFSD ABHD12 ENPP5 CYP2W1 ENSG00000283342 GALNT16 EGILA KCMF1 NDRG1 UBALD2 ESD CZIB EXOSC5 RUBCN HCG20 SELENOM COX6CP7 ZFR ENSG00000237072
VPS33A ENTPD1 LRRC14 AC092142.2 FBXO11 GALE LOC100419894 TMEM205 GRM7-AS2 ENSG00000228918 SCO2 RIDAP1 DNAAF11 MAT2B ENSG00000280396 CNRIP1 TTC32 SAXO3 NXNL2 NFATC4 LYPD6B NLRC3 AP001469.2 NUP205 C1QBP
ENSG00000234604 TLCD4-RWDD3 AHCY RNU5B-1 AQP8 RPS20 CEP120 ENSG00000106540 PAFAH1B1 LOC101927434 ENSG00000235319 AL645465.1 CAMK1G ABCC1 NEK10 COP1 MIR3140 ENSG00000255958 BRMS1L LEMD2 RGS14 RBM4 C11orf16 ACADSB BCL11A
ENSG00000243766 ENSG00000258114 AC073869.5 ENSG00000225880 RPRD1A LGALS3 HOXA10-HOXA9 CLUH ZNF418 CTDSPL2 RN7SKP37 GUSBP2 DEPDC4 ADK NOAZFP SEC14L3 LNX1 AC005912.2 PHAF1 NIFKP3 RIMKLB NDUFB1 PDHB AP000781.1 GIT1
TLCD1 ENSG00000179362 IRGQ MIR3613 RNU11 IQGAP1 IP6K2 WASH3P ENSG00000224680 LOC100130357 PBLD AL035071.2 WDR59 LINC00261 ENSG00000259560 LRP8 AC015813.1 NOD1 CD99 NEPRO-AS1 C2orf76 ZER1 FIBP PIKFYVE WRNIP1
GHDC KTN1 GART LAMP1 PVALB MPZL1 RNU6-356P SRGAP2B TSPAN31 C8orf58 GNPTG ALDH4A1 SKI ENSG00000283321 EZH1 HSP90B1 SPAG7 PGDP1 FAM131A SCML2 LINC00928 LBHD1 EVL GNAO1-DT ENSG00000235042
PRDM10-DT COX5A PTP4A1 SF3B6 MIR5695 HAUS6 CCN6 MRPL17 ENSG00000268173 PSMC3IP AC013403.2 ZDHHC3 RPL14 NFATC3 SNORA27 LZTS1 VSIR ENSG00000229666 B3GAT1-DT RNA5SP324 TTC17 RNA5SP242 TOP2B RNU6ATAC38P STAM
RMI1 ENSG00000264772 MIR222 SLC50A1 CEP63 OR7E19P SH3GLB1 VBP1 ZMYM2 ENSG00000255104 ENSG00000238164 ENSG00000267299 SUDS3 POU2AF3 ENSG00000268133 ALS2CL BRAT1 TTI1 RAB3D MIR8078 CSRNP2 AL360270.3 LRRC8C-DT ZNF56P PCIF1
MIR202HG RN7SL558P TOMM7 TFPI RNA5SP224 ZNF681 LOC105369167 AC008438.2 ENSG00000237529 ALKBH8 AC005342.1 LMTK3 ENSG00000212051 LMAN1 LINC02321 RN7SL766P RNU6-450P TBCEL ENSG00000279329 ZNF254 RGS3 CYP46A1 PPP1R15B AKIRIN1 AL133387.1
DNHD1 RPL31P29 RAB27B PKLR USP45 MLPH SPEN-AS1 PATL1-DT CCR5AS PDF LIMK2 RN7SKP260 ENSG00000272554 ENSG00000234142 MSH2 CDKL3 PRR14L MTRR TMEM169 MRI1 AC018878.1 SNAI3 CDK13 GSDMA GAMT
DAZAP2 SYAP1 PLSCR2 AC009403.2 SPRYD3 EIF2D SEZ6 HOXA6 TCEA3 NRDC PSME2 PRIM2 ENSG00000266969 ENSG00000269711 CSAG1 RAB44 ZNF248 RNU6-378P PCDH7 PTOV1 UBA7 ENSG00000272525 GTSE1 MIRLET7IHG EFR3B
NSMAF IRGC GABPB1 AC092070.1 CNTN2 TTC28-AS1 MED23 LOC124904154 FERRY3 MYCBP2 EVA1C FAM171A1 PEAK1 NDFIP1 KCTD10 GNG2 TCF7 ENSG00000228043 SRSF1 FRG1CP ENSG00000281620 SERINC4 SNHG3 RN7SKP30 ZNF350
CASK USP34-DT TEX38 NAGPA TRBC1 TRPC3 PEA15 POM121C AC022182.2 RPL35A DPP9 FAM76A NOP58 ENSG00000232675 PRH1 MIR4261 LSM12 RAP2A SLC1A3 MTCH2P3 IKZF5 GATAD1 TTC39C ENSG00000255790 NT5DC2
AC087280.2 ST8SIA6-AS1 SRCAP-AS1 GMPR AC092468.1 ATMIN MGST2 RAVER2 FN3KRP PALS2 NELFE MMP20 C1orf232 KCNJ15 TNS2-AS1 WDR5B ZNF559 CAMTA2 SLU7 RN7SKP38 ENSG00000273340 RN7SL778P MRPL18 MIR4518 ZFP64
ENSG00000263884 TRIAP1 AL732314.6 RNPS1 SMG1P1 SIRPG INTS6 FBXO7 CACYBP ST3GAL2 NT5DC3 USP54 AP5B1 TRMT10B ENSG00000235689 H3C13 AC005920.1 AC015917.2 RNA5SP495 CHCHD10 KRT42P S100A16 AC007638.1 RNU6-142P ACADVL
ENSG00000278324 PRXL2AP1 KDELR2 ENSG00000257126 FBXO16 RPS7 RPL24P4 AL590714.1 AC008429.3 SNORD17 NAA80 NUFIP1 PRDM15 CDK11A PHF6 TET3 AC021491.1 MTCO1P35 H4C8 BISPR MNDA CCL27 LSM10 DENND10 RBM43
AC009560.1 HSP90AA1 ENSG00000267628 RNU6-1219P LOC124900246 FBXL18 SNORD35B PSMD14-DT BAHCC1 TTLL8 WDR1 CECR2 AC068831.6 ENSG00000270604 PINK1 AC008738.2 CADM1 TRAF7 MMP14 PIM3 TCEAL9P1 STAB1 AL359182.1 CDK5RAP2 GUK1
AL139384.2 PMP22 PARP6 PDE6D LINC00703 ANKRD44 LOC105370941 ANKRA2 ENSG00000258629 KRT13 YIF1A CATIP AC097451.1 TAS2R40 AC114489.1 TCEAL1 LOC107986837 AC087289.2 SLC25A48 ENSG00000258373 SLFN12L LOC124905268 LINC02280 LPAR5 TDRD3
GPC1 PHYHD1 PPIEL COL19A1 BACC1 LOC388282 NEK1 MIR4638 ST8SIA1 LEFTY2 MRPL4 EEF1A1P45 KCNK1 TTLL5 FAM241B RASGRP2 GLTP AL034397.2 ENSG00000231188 KIDINS220 DUSP10 RNA5SP179 DYRK2 RBM23 GOLGA3
PPP1R1B CUL4A HSD17B14 ENSG00000233405 ENSG00000228293 PPP4R1 ENSG00000254272 HOXB6 ENSG00000254635 ENSG00000279289 ACAP3 RNY4P9 DEGS2 STK40 COX7B MYT1L ATL1 DNASE2 PPP1R1C SAR1B HCN3 TRPC2 POLN NCKAP1 SCAMP5
TSPAN13 TBC1D3P6 ENSG00000251453 MTND4P16 ZNF28 CDK19 LARS2 CSGALNACT2 ENSG00000262096 ZNF266 FUCA1 OAS3 AC008763.1 ENSG00000260924 AMIGO1 ENSG00000213735 TTC36-AS1 ANXA1 ENSG00000215237 CASP8 AP005899.1 SNX3 M6PR NTM-AS2 BCL2L2
ENSG00000276991 MRS2 RPL32P29 AP001970.1 ENSG00000270987 ARFGEF1-DT FAF2 SLX4IP SLC12A4 CEP290 RPS3 IMMP1L LINC01962 CCNL2 H2BC4 ENSG00000248347 CMBL TPPP SLC38A7 ENSG00000254287 BTF3L4 ENSG00000254762 TLCD3B GARRE1 ENSG00000279744
DOLPP1 AP3D1 IFNL4 AC008154.2 ASAH2B ENSG00000266673 CLASP2 PTCH2 LINC01864 LYPD6 ENSG00000258186 ITGB1-DT USHBP1 FSD1L ENSG00000235151 ENSG00000280303 BLVRA PLAG1 RNA5SP219 AC008415.1 RPS3AP18 WBP4 RFNG HRGP2 AC068790.7
KIAA0040 PSMA3-AS1 AC004825.2 ENOSF1 CNOT6L GBA1 STAG3 DIS3L2 INPP4B DIMT1 EPSTI1 RN7SL836P LINC02965 AC006483.2 SRRT ALDOA AGK PCID2 SLC5A6 CAPN2 PEBP4 TCTA GOLM1 SLC35E1 SRP72P2
LOC107985433 NCR3 ARID5B GPR148 BNIPL AC096564.2 AC126696.1 RASSF1-AS1 EDC3 KLC2 FASTK RN7SL307P ATP2A1 EGLN3 WDR4 ENSG00000267121 WBP2 ACAN NFIL3 GTF2F2 MIR4726 ENSG00000246575 RNF6 RALGDS MED14
ENSG00000272277 ZNF594-DT RCAN1 ZC3H7B ABL2 PDE1C ABCA9 ANXA2 PVT1 ZBTB44 AC008937.1 HS1BP3 CKLF-CMTM1 SEPTIN5 ZBTB20-AS1 DEPDC5 RSBN1L MRPS31 RPL23AP65 E2F7 KRT8 ENSG00000258038 PIP4P1 GNL3 ZDHHC15
ENSG00000239809 ENSG00000254906 EIF3I AC004023.1 USP18 ENSG00000231404 CDC42 BBLN IST1 LOC124900217 AC074044.1 SAP30L-AS1 DLD AF131215.5 THRSP SPAG4 ENSG00000141858 PRMT5-DT ANKRD53 IDH1-AS1 SLC28A2-AS1 SP5 LINC01354 AC137579.1 PKD2L2
CCL3-AS1 LOC124900447 GINS3 CLTCL1 GOT2 PSORS1C1 NSUN4 ENSG00000184414 DESI2 MALAT1 ENSG00000280129 RPL21P19 HOXC13-AS RPS4X RNASE4 AC106028.4 AURKB IGHVIII-5-1 ENSG00000227946 EMC6 AP002336.2 CIDECP1 ENSG00000267120 RN7SKP235 AP3B1
MYL9 SPAG8 ERAP2 TSC22D1 PIGO-AS1 SLC10A3 RNA5SP168 LOC100287148 ST3GAL3 MEGF9 TOM1 SEPTIN4 IGLV3-19 LOC124909383 ENSG00000151327 AL158835.2 SERP1 ENSG00000270872 LINC03143 HSD17B11 AL359921.1 ENSG00000250564 SCN4A TARBP2 PTDSS2
CCDC85C SSH3 SNORA63 GAPDHP16 SLC44A1 MYBL1 RNU6-1177P PIH1D2 HIF1A LINC00957 LIMK1 AC091271.1 TRAV41 LINC01285 ZFP69B ZNF416 ENSG00000264066 SEMA3B P4HB AC092143.2 CASTOR3P CISH RNU6-8 HOXC10 PDCD11
ISG20 HSD17B1-AS1 CTSD HELLS SLC25A20 LINC00852 SLC17A7 TRIM29 AC239868.3 KLHL28 RNLS LINC00943 PER1 ENSG00000283208 AC009120.5 ZNF436 FIGNL1 ZSCAN12 BTG1 AL596244.1 IL5 CLU ISL1 EIF2B5 RNU6-454P
RAB11FIP2 MAP6 GALNT2 ENSG00000259775 HOXC12 ZNF8-DT RAI1 RAB12 NOS1AP ENSG00000249489 ENSG00000251605 UQCRH RPL32P3 LOC124904669 ENSG00000166272 AL603756.1 SPRED2 VARS2 HGH1 NETO2 BZW1-AS1 LMBR1L THAP9 CCKBR MIR4432
TLE6 DUS2 ZNF774 PDCD6IP BHLHE40 MPP4 C1orf141 KRT18P12 RNU6-881P CASC2 AC091167.5 SMIM5 AL096828.3 CFAP418 PLCZ1 ZNF565 LINC02525 RFX5-AS1 CAMK4 ZNF346 MILIP TALDO1 MYCBPAP BBS5 SNORA21B
